Organism: Homo sapiens
Source: Rat Genome Database disease ontology annotations
Evidence codes: EXP inferred from experiment

Genes annotated directly (1):
- CNNM4 (cyclin and CBS domain divalent metal cation transport mediator 4): EXP from CTD

Disease: Amaurosis Hypertrichosis
Identifier: DOID:9001979
Synonyms: amaurosis congenita, cone-rod type, with congenital hypertrichosis; cone-rod congenital amaurosis associated with congenital hypertrichosis; cone-rod type congenital amaurosis with congenital hypertrichosis
Parent terms: is a retinitis pigmentosa; is a Leber congenital amaurosis; is a hypertrichosis
